morphine
Homo sapiens, Harmonizome dataset GeneRIF Biological Term Annotations

A morphinane alkaloid that is a highly potent opiate analgesic psychoactive drug. Morphine acts directly on the central nervous system (CNS) to relieve pain but has a high potential for addiction, with tolerance and both physical and psychological dependence developing rapidly. Morphine is the most abundant opiate found in Papaver somniferum (the opium poppy). (Chemical Entities of Biological Interest Ontology, CHEBI_17303)

Set type: biological term
Association: gene-biological term associations from literature-supported statements describing functions of genes
Measurement: association by literature curation

Genes (29):
TRPV1, IL10, C3, ICAM1, IL1B, KLF7, CHRNA3, NPFF, IL1RN, HTR3A, FLNA, SMG1, OPRM1, NR3C1, SLC22A1, CHRNB4, PEBP1, PRKCG, MC1R, VCAM1, PPP1R14C, SELE, TLR2, ABCB1, UGT2B7,
CYP3A4, COMT, OPRD1, CYP2D6
